Organism: Homo sapiens
Source: Enrichr library Rummagene signatures
Set type: gene sets mined from supplementary tables of open-access papers
Resource: https://rummagene.com/

Labelled up (260):
JAML DDX17 ZFP36L2 SPTBN1 LAPTM5 MZB1 CTTNBP2NL SPINK2 AMZ1 SLC8A1 LILRB2 LILRA2 HLA-DQB1 MGP APPL2 ECHDC2 CYTIP CP IRGQ CYRIA RNF125 HOPX MCTP1 FNBP1 RRAS
HHEX SULT1E1 PRSS1 ADAM19 GPR137C PDE1A MAP2 RAB11FIP4 ARHGAP44 ERG PTK2B SLC41A2 ELN CD52 RAPGEF1 IL1R1 GULP1 TNRC6B TXNIP GBP2 FLT3 JCHAIN SHISA2 TNFSF8 NR3C1
PTPRB TK2 L3MBTL4 FOSB AFAP1L2 ARL4C CLEC14A CRIM1 PAFAH2 LPIN1 LILRA4 GATA3 FGFR1 DUSP1 TFPI TSC22D3 IRF8 MAP3K8 CNTNAP2 ISG20 ARSG SORL1 EXTL3 CD44 GNG12
CD99 SPTAN1 IGF2 ITSN2 LILRB5 AREG AKAP13 LCA5L LDLRAD4 PLEKHO1 SCAPER JAM2 FXYD6P3 ADGRG6 SULT1B1 ITM2C PIK3C2B PRSS3 SETBP1 NOG SAMD4A CD86 PRDM2 TP53INP1 MMP2
IDS HBEGF PROM1 NEGR1 EGR3 IL23A PARVA HLA-DQB2 TNFAIP2 DST LILRB1 MLLT3 KRT18 SLC2A3 SESN1 MDK KAT6A ARPC5L CALCOCO2 GIMAP4 MAML2 SPATS2L MAST4 RFTN2 PATJ
HLF NPTX2 LPAR6 IFI27L1 IFITM3 TRPS1 VLDLR SELL MPO ATP2B1 ZFP36 ARHGAP24 TCF4 TOB1 GLIPR1 PREX2 FXYD6 UTRN MTMR6 AFF3 STARD9 ST3GAL6 S100A16 IFITM2 SLC2A14
ID3 ABCA13 IFI27 FLT1 BTG2 SPNS3 PRSS2 MYOF FOS PHF11 NCALD PIM3 CD74 ATP13A2 EMP2 YPEL5 USP36 BMP4 PIK3CG BAZ2A GJA5 NRIP1 CDKN1A RHPN1 BAALC
CALCRL FOSL2 LGALS3 SDK2 JUP IFI27L2 PLEC ELK3 CSGALNACT1 JDP2 LCK LILRA3 VSIR NLRP1 MSI2 MYO6 CSF3R GFI1 CFI ZYX ARAP2 FBXW4 DAPK1 HIF3A ANKRD44
SOX7 NPDC1 ATP8B4 ABI3BP CDR2L HLX SELENOM TMEM140 LRRFIP1 CYTH1 MEIS1 GUCY1A1 TPM4 SGPL1 NUPR1 SLC35E1 ARRDC2 FERMT2 ADAM28 RCSD1 SYT1 SPP1 LILRA1 TCIM KLF6
PDE4B PPP2R5C DUSP6 PLAAT3 GBP3 SHE MTUS1 ARHGAP28 MYO5C CLMN TNFRSF1B CXCR4 CRIP2 HABP4 PRSS3P2 GBP1 CBL CYB5R2 EGR1 ID2 ME3 DPYSL3 OAS2 CD34 PRKCH
DRC11 FBLN5 INMT LILRA6 GNG11 FTH1 IFI44L SLCO3A1 SLC2A5 TNFRSF1A

Gene set: PMC5884424-NIHMS74384-supplement-Supplementary Table 6.Xlsx-Deg MPP Vs MEP up-Unnamed 0
Study: PMC5884424
